Organism: Homo sapiens
Source: CellMarker 2.0
Tissue: Kidney
Condition: normal

Marker genes (6):
- FCGR1A (Fc gamma receptor Ia): reported as CD64; experiment (PMID 33659005)
- CD14 (CD14 molecule): experiment (PMID 33659005)
- SIRPA (signal regulatory protein alpha): experiment (PMID 33659005)
- FCGR3A (Fc gamma receptor IIIa): reported as CD16; experiment (PMID 33659005)
- SIRPα: experiment (PMID 33659005)
- CD209 (CD209 molecule): reported as DC-SIGN; experiment (PMID 33659005); review (PMID 32372062)

Cell type: Monocyte-derived dendritic cell, Kidney
Cell Ontology: CL:0011031
Papers: Kidney dendritic cells: fundamental biology and functional roles in health and disease. Nature reviews. Nephrology 2020 (PMID 32372062) | A Novel Inflammatory Dendritic Cell That Is Abundant and Contiguous to T Cells in the Kidneys of Patients With Lupus Nephritis. Frontiers in immunology 2021 (PMID 33659005)
